Organism: Homo sapiens
Source: MSigDB 2026.2.Hs, GO biological process

Members (414):
FZD3, NRXN3, PUM2, INPP5F, PAX2, CNTF, ZDHHC17, SLITRK3, SEMA4G, BMPR2, ATL1, JUP, ACTB, SLC9A6, CNTN4, DSCAM, RAB3A, ARK2C, FOLR1, KIF21A, CNTN2, MAP1A, TRPV2, TIAM1, LLGL1,
PTCH1, CASP3, EPHA6, EFNA5, AUTS2, NTN1, FIGNL2, SMO, GDI1, FAT4, AFG3L2, CELSR2, TENM2, HMCN2, AMIGO1, MIR221, RAC3, MEGF8, SLITRK5, KIAA1755, NEUROG2, WNT7A, FYN, PRICKLE1, PTPRO,
CTNNA2, SMN1, SEMA5B, RTN4R, TUBB2B, EPHB3, POTEF, SLITRK4, CRTAC1, TENM1, OLIG2, RUFY3, APBB1, CYFIP1, PGRMC1, POTEJ, MAP2, EFNA1, RNF6, APLP1, SEMA4F, OLIG1, UNC5B, RYK, SIN3A,
ROBO3, CTTN, BOC, ISL1, ECE1, WNT5A, MYCBP2, TSKU, SPTBN4, FGF13, CHODL, FEZ1, SLIT1, ARHGAP35, SEMA4D, CSF1R, NRXN1, KREMEN1, SEMA6D, DRAXIN, SEMA5A, LRP4, NFIB, USP33, TIAM2,
SSNA1, NEUROD6, SVBP, EFNA4, FGFR2, STK24, ADGRB1, VASH2, PRKCA, TRAK1, NMNAT2, NECTIN1, CCK, LMO4, SHH, PLXNB1, CHN1, LIMK1, PARD6B, CDKL3, CDK5R2, SEMA3E, PAK2, NTNG2, UNC5A,
CERS2, SEMA6A, SLITRK1, EDN1, PTEN, PTPRS, PLEKHG4B, DCHS2, FEZ2, NRP2, PARD3, ACTBL2, ISLR, CAMSAP2, PLXNC1, SPG11, EDN3, SLITRK2, PLEKHG4, ALCAM, MMP2, SZT2, METRN, EPHB1, CDH1,
PLP1, SMN2, DAG1, ENAH, NTNG1, ADNP, MTR, SIAH1, SEMA3C, LRRC4C, GPM6B, FLRT3, SEMA4B, ITGA4, S100A6, ZPR1, PLXND1, ISL2, C12orf57, GSK3B, COBL, BAIAP2, SLC25A46, PLXNB2, ROBO2,
NEUROD2, DCLK1, LGR6, PLXNA3, NEFH, LHX9, BRSK2, RTN4, LYPLA2, DNM2, EFNB3, PTPRJ, MYOT, PTK7, KIF5C, ARHGEF25, EDN2, RELN, TENM3, PLXNB3, NCAM1, EPHA7, CDK5, SEMA3F, MIR222,
ACTL8, BHLHE23, SKIL, KIAA0319, SCN1B, POTEKP, PTPRM, THY1, RIC1, STK11, RTN4RL1, NPTX1, RPS6KA5, SIPA1L1, MAP6, USP9X, MAP3K13, CTNNA1, POU4F2, TNR, PTK2, PTN, ISLR2, SPAST, CNTN1,
RAB21, SEMA3D, NPR2, BSG, NTRK1, GDNF, NFASC, OLFM1, NOTCH3, DOCK7, CELSR3, DPYSL5, DRD2, ANK3, NOTCH1, MGARP, APOA4, MCF2, ANAPC2, CXCL12, OPHN1, LGI1, RAB8A, ACTG1, NPTN,
GAP43, ATOH7, PHOX2B, BDNF, NEXN, SMURF1, STXBP1, SHTN1, CSPG5, VEGFA, NEUROG3, RET, GRM7, C9orf72, POTEI, CDHR2, EVL, BHLHE22, SEMA6C, NOTCH2, EFNA2, EFNB2, EPHA8, SPP1, VANGL2,
ATOH1, TAOK2, SEMA3G, MAP7D2, CHRNB2, DIP2B, KALRN, EPHA3, APOE, SCARF1, CNTNAP1, TRIO, DHFRP1, VASP, MAP1S, PLPPR4, ULK2, POU4F1, NRDC, L1CAM, RTN4RL2, SEMA6B, CDH2, BRSK1, PITPNA,
GOLGA4, NTN3, SCN11A, WNT7B, ARHGAP4, TWF2, UNC5D, RAB10, EFNB1, EMB, KIFBP, DSCAML1, MAPK8IP3, PRKCQ, DCC, PTPRH, B4GALT5, SEMA4A, NRP1, ABL1, RGMA, EPHA5, TRPC5, ROBO1, SLIT2,
VIM, EPHA10, JAK2, SLIT3, PLA2G10, MARK2, NEUROD4, NREP, IGSF9, NEUROD1, KLF7, MYPN, DHFR, PPP1R8, ADCY10, PAFAH1B1, MT3, PAK1, APLP2, MAG, DISC1, CNTN6, GFRA3, NRCAM, OTX2,
NTRK2, GLI2, TRIM46, POTEE, TRAK2, TNFRSF21, PALLD, CYFIP2, NLGN3, EFNA3, NTN4, APP, MAP1B, PAK3, NELL2, CDKL5, CELSR1, CNTN5, ULK1, PRKG1, SEMA3A, NOVA2, SOS1, PLXNA4, EDNRA,
EPHB2, LHX1, BCL11A, SEMA4C, ZFYVE27, CDK5R1, SHOX2, SEMA7A, KIF13B, GRN, RAC1, B4GALT6, BHLHA15, MAPT, SLITRK6, YTHDF1, TUBB3, TSPO, RTCA, ANOS1, APOD, SEMA3B, NEUROG1, UNC5C, NEO1,
ROBO4, PPP3CB, OLIG3, FOXB1, TENM4, EPHA4, CLASP2, MIR431, EPHB6, ADAM17, ARHGEF40, S100B, FGF8, MACF1

Gene list: GOBP_AXON_DEVELOPMENT
axon development
Exact source: GO:0061564
